# autosomal dominant progressive external ophthalmoplegia 1

Organism: Homo sapiens
Source: Alliance of Genome Resources disease annotations
Evidence codes: IAGP association of genotype and phenotype

A chronic progressive external ophthalmoplegia that has material basis in heterozygous mutation in the POLG gene on chromosome 15q26.1.

Associated genes (1):
- POLG (DNA polymerase gamma, catalytic subunit): implicated, IAGP

Identifier: DOID:0111521
Synonyms: PEOA1; progressive external ophthalmoplegia with mitochondrial DNA deletions, autosomal dominant, 1
Parent terms: is a autosomal dominant disease; is a chronic progressive external ophthalmoplegia
